# PMC7183504 F2

Organism: Homo sapiens
Source: Enrichr library PFOCR Pathways 2023
Set type: genes read from a pathway figure of a published paper
Resource: https://pfocr.wikipathways.org/

Genes (12):
TNF, PAK1, TXK, STAT3, RUFY1, BTK, STAT1, PIM1, PKD1, TEC, BMX, ITK

Study: PMC7183504
